Organism: Caenorhabditis elegans
Source: Gene Ontology annotations
Aspect: molecular function
Evidence codes: IBA biological aspect of ancestor

Genes annotated directly (1):
- dpyd-1 (Dihydropyrimidine dehydrogenase): enables, IBA

GO term: uracil binding
Binding to uracil.
Identifier: GO:0002058
Parent terms: is a pyrimidine nucleobase binding
